17909013-table2
Homo sapiens, Harmonizome dataset GeneSigDB Published Gene Signatures

Study: PMID:17909013
Link: http://genesigdb.org/genesigdb/signaturedetail.jsp?signatureId=17909013-table2
Set type: PubMedID
Association: gene-PubMedID associations by PubMedID of publication reporting gene signature
Measurement: association by data aggregation

Genes (44):
- AR (androgen receptor)
- BTG2 (BTG anti-proliferation factor 2)
- CA12 (carbonic anhydrase 12)
- CA2 (carbonic anhydrase 2)
- CA3 (carbonic anhydrase 3)
- CA8 (carbonic anhydrase 8 (inactive))
- CASP7 (caspase 7)
- CTNNB1 (catenin beta 1)
- CTNNBL1 (catenin beta like 1)
- CTSB (cathepsin B)
- CTSL (cathepsin L)
- CTSZ (cathepsin Z)
- CX3CR1 (C-X3-C motif chemokine receptor 1)
- CXCL13 (C-X-C motif chemokine ligand 13)
- EED (embryonic ectoderm development)
- ETS1 (ETS proto-oncogene 1, transcription factor)
- ETV3 (ETS variant transcription factor 3)
- EZH1 (enhancer of zeste 1 polycomb repressive complex 2 subunit)
- FES (FES proto-oncogene, tyrosine kinase)
- FGF23 (fibroblast growth factor 23)
- FOS (Fos proto-oncogene, AP-1 transcription factor subunit)
- FOXO3 (forkhead box O3)
- MMP23B (matrix metallopeptidase 23B)
- MMP9 (matrix metallopeptidase 9)
- PF4 (platelet factor 4)
- PIK3R1 (phosphoinositide-3-kinase regulatory subunit 1)
- PIM1 (Pim-1 proto-oncogene, serine/threonine kinase)
- PRKCB (protein kinase C beta)
- PTP4A2 (protein tyrosine phosphatase 4A2)
- PTPRC (protein tyrosine phosphatase receptor type C)
- PTPRK (protein tyrosine phosphatase receptor type K)
- RUNX1 (RUNX family transcription factor 1)
- SDC1 (syndecan 1)
- SDC4 (syndecan 4)
- SMAD1 (SMAD family member 1)
- SMAD2 (SMAD family member 2)
- SOAT1 (sterol O-acyltransferase 1)
- SOX4 (SRY-box transcription factor 4)
- STAT3 (signal transducer and activator of transcription 3)
- STEAP1 (STEAP family member 1)
- VAV3 (vav guanine nucleotide exchange factor 3)
- VIL1 (villin 1)
- VNN1 (vanin 1)
- VNN3P (vanin 3, pseudogene)
